Organism: Homo sapiens
Source: Harmonizome dataset GeneRIF Biological Term Annotations
Set type: biological term
Association: gene-biological term associations from literature-supported statements describing functions of genes
Measurement: association by literature curation

Genes (104):
ADIPOQ ADORA2A AKR1C3 ALK ALKBH1 ANGPTL4 APP AR ASPM ATM ATP7B ATXN8OS BRAF BRCA1 BRCA2 CD14 CD163 CDH1 CDKN2A CEBPA CFHR2 CFHR5 CFTR COL17A1 COL1A1
CXCL16 CXCR6 DAPK1 DCLRE1B DNMT1 EGFR ERBB2 EWSR1 FCGR3B FGFR2 FGFR3 FMR1 FTO GAB2 GDF15 GJA1 GJB2 GLS2 HAMP HEXA HMBS HRAS HSPB1 HTT IKZF3
JAK2 KCNJ5 KCNMB2 KIT KMT2A KRAS LCAT MDK MED12 MMP7 MN1 MST1 MUC16 MYOD1 NFKB2 NKX2-1 NOS2 NOTCH1 NRAS OCLN PABPN1 PALB2 PDGFRA PHEX PIM1
PRKAR1A PRPH2 PTEN RAB11A RB1 RNASET2 SCN9A SHOX SMN2 SNCA SOD1 SOX6 SRPX STK11 SUMO1 TAS2R31 TBXT TDP1 TFPI TJP1 TLR4 TOP1 TP53 TRHR UBE3C
UNG USH2A WT1 WT2

Set: arising
